Organism: Homo sapiens
Source: Enrichr library Rummagene kinases
Set type: gene sets mined from supplementary tables of open-access papers
Resource: https://rummagene.com/

Genes (126):
CNTNAP2, PNRC1, CTSC, CENPO, COL15A1, PDE10A, NR2F1, CCL2, GPRC5A, HAS2, BHLHE40, ADAMTS4, AFAP1, ADAMTS14, USP39, PKNOX2, LMNA, TPM4, APOD, MTSS2, FLOT1, S100A4, RNF152, APLNR, TIMP3,
C3, ADAMTSL2, FOS, ENG, GADD45B, NR4A1, LYG2, GNAO1, PRR5L, RUNX1, ADAMTS19, C7, SOCS3, MYOF, CHRDL2, DCLK1, LPCAT2, ZFP36, PRICKLE1, TNFAIP2, FBLN1, ID2, SEPTIN9, WT1, IFITM2,
ELANE, SAMD11, JUNB, EGR1, FGF7, CATSPERB, KCNE4, NAMPT, PPARG, DGKI, HES1, PDGFRB, MIDN, EYA1, MT1X, PDE1A, EDNRB, KSR1, ANGPTL2, STEAP4, PLAT, C6, ADA, CILP, CCN1,
IFITM3, PTGIS, NRP1, ARHGEF3, TMC6, PLA2G2A, ALDH1A3, LRP4, CDON, CHSY1, TIPE1, RIPOR3, KAZN, KCND3, GNA14, NECAP2, RNF24, LDLR, PLAU, FAM107A, MGST1, IGFBP4, NFATC1, RARRES1, MT2A,
LSAMP, DEPTOR, ATP1B3, TNFAIP6, INSYN2B, LRP1, LAMA4, UNC5B, CD38, PLXDC1, SELENBP1, STEAP2, NGF, LITAF, NOVA1, MGP, BCL3, CHST11, BMPER, MRC2, CFD, SERTAD4, GRID2, NAV3, FAIM2,
AMPD3

Gene set: PMC9528698-NIHMS1835045-supplement-Supp Table 21 11.Xlsx-Control TTN-Gene TTN
Study: PMC9528698
